CAF40
Saccharomyces cerevisiae, YeastEnrichr library PPI Hubs BioGRID 2018

Set type: interaction partners of the named gene

Genes (80):
CAF40 VPS37B KATNAL1 DBF2 MLP1 GLN1 SSB2 DHH1 PBP2 MPT5 SCL1 UBP6 RHOXF2 PRTFDC1 NOT5 RPT5 NST1 THAP1 CDD1 MID2 KAR4 CRM1 RNQ1 GMCL1 CDC36
KSS1 NUP62 SSB1 EGD1 HSM3 DEF1 GFAP BTT1 PAP2 CASP2 GOLGA2 RIM1 ATG17 HEK2 SF3B4 POP2 ZC3H12A PRE3 AMOTL2 PUP2 RKI1 SSN2 HPRT1 PUF4 TMA46
MOT2 BLM10 WHI4 LSM4 NAB2 SAM2 BFR1 MTR4 NECAB2 DCP2 SRB4 CAF130 MCO14 CDC39 SEC24C NOT3 ECM29 PIN4 SAM1 SEC18 MLP2 MAPK1IP1L DCTD PUF2 MFT1
CBS DYDC1 ALAS1 HUA2 CCR4
